Organism: Homo sapiens
Source: Probes & Drugs

Targets (57):
- AKT1 (AKT serine/threonine kinase 1): biochemical pActivity 7.55
- ALK (ALK receptor tyrosine kinase): biochemical pActivity 6.8
- AURKB (aurora kinase B): biochemical pActivity 7.3
- CDK2 (cyclin dependent kinase 2): biochemical pActivity 5.48
- CHEK1 (checkpoint kinase 1): biochemical pActivity 5.5
- CLK4 (CDC like kinase 4): biochemical pActivity 7.1
- CSK (C-terminal Src kinase): biochemical pActivity 5.68
- DAPK3 (death associated protein kinase 3): biochemical pActivity 9.0
- FGFR1 (fibroblast growth factor receptor 1): biochemical pActivity 5.83
- FGFR2 (fibroblast growth factor receptor 2): biochemical pActivity 5.83
- FGFR3 (fibroblast growth factor receptor 3): biochemical pActivity 5.83
- FGFR4 (fibroblast growth factor receptor 4): biochemical pActivity 5.83
- FLT1 (fms related receptor tyrosine kinase 1): biochemical pActivity 5.82
- FLT4 (fms related receptor tyrosine kinase 4): biochemical pActivity 6.16
- FYN (FYN proto-oncogene, Src family tyrosine kinase): biochemical pActivity 6.3
- GRK5 (G protein-coupled receptor kinase 5): biochemical pActivity 6.4
- HCK (HCK proto-oncogene, Src family tyrosine kinase): biochemical pActivity 5.11
- IKBKB (inhibitor of nuclear factor kappa B kinase subunit beta): biochemical pActivity 6.52
- IKBKE (inhibitor of nuclear factor kappa B kinase subunit epsilon): biochemical pActivity 7.0
- JAK1 (Janus kinase 1): biochemical pActivity 7.82; cellular pActivity 7.82
- JAK2 (Janus kinase 2): inhibitor; biochemical pActivity 9.0; cellular pActivity 9.0
- JAK3 (Janus kinase 3): inhibitor; biochemical pActivity 8.3; cellular pActivity 8.3
- KDR (kinase insert domain receptor): biochemical pActivity 5.82
- LRRK2 (leucine rich repeat kinase 2): biochemical pActivity 7.6
- LTK (leukocyte receptor tyrosine kinase): biochemical pActivity 7.6
- MAP2K1 (mitogen-activated protein kinase kinase 1): biochemical pActivity 6.8
- MAP2K2 (mitogen-activated protein kinase kinase 2): biochemical pActivity 6.4
- MAP4K2 (mitogen-activated protein kinase kinase kinase kinase 2): biochemical pActivity 5.6
- MAPK1 (mitogen-activated protein kinase 1): biochemical pActivity 5.75
- MAPK11 (mitogen-activated protein kinase 11): biochemical pActivity 4.96
- MAPK12 (mitogen-activated protein kinase 12): biochemical pActivity 4.96
- MAPK13 (mitogen-activated protein kinase 13): biochemical pActivity 4.96
- MAPK14 (mitogen-activated protein kinase 14): biochemical pActivity 4.96
- MAPK3 (mitogen-activated protein kinase 3): biochemical pActivity 5.75
- MAPK8 (mitogen-activated protein kinase 8): biochemical pActivity 7.8
- MAPK9 (mitogen-activated protein kinase 9): biochemical pActivity 7.1
- MELK (maternal embryonic leucine zipper kinase): biochemical pActivity 6.48; cellular pActivity 6.48
- MST1R (macrophage stimulating 1 receptor): biochemical pActivity 7.5
- NTRK2 (neurotrophic receptor tyrosine kinase 2): biochemical pActivity 6.0
- NTRK3 (neurotrophic receptor tyrosine kinase 3): biochemical pActivity 5.5
- PDGFRA (platelet derived growth factor receptor alpha): biochemical pActivity 5.83
- PDGFRB (platelet derived growth factor receptor beta): biochemical pActivity 5.83
- PDPK1 (3-phosphoinositide dependent protein kinase 1): biochemical pActivity 8.35
- PIM1 (Pim-1 proto-oncogene, serine/threonine kinase): biochemical pActivity 6.2
- PRKAA1 (protein kinase AMP-activated catalytic subunit alpha 1): biochemical pActivity 6.8
- PRKACA (protein kinase cAMP-activated catalytic subunit alpha): biochemical pActivity 6.3
- PRKCA (protein kinase C alpha): biochemical pActivity 5.92
- PRKCQ (protein kinase C theta): biochemical pActivity 6.1
- PRKD3 (protein kinase D3): biochemical pActivity 7.1
- PTK2 (protein tyrosine kinase 2): biochemical pActivity 6.1
- RET (ret proto-oncogene): biochemical pActivity 6.7
- ROCK1 (Rho associated coiled-coil containing protein kinase 1): biochemical pActivity 6.3
- RPS6KA3 (ribosomal protein S6 kinase A3): biochemical pActivity 6.4
- TBK1 (TANK binding kinase 1): biochemical pActivity 6.7
- TEK (TEK receptor tyrosine kinase): biochemical pActivity 4.62
- TNK2 (tyrosine kinase non receptor 2): biochemical pActivity 6.9
- TYK2 (tyrosine kinase 2): inhibitor; biochemical pActivity 9.0; cellular pActivity 9.0

Compound: JAK inhibitor I
